Organism: Mus musculus
Source: Mouse Genome Informatics, Mammalian Phenotype annotations of single-gene genotypes

Genes whose perturbation gives this phenotype (1):
- Stard7 (StAR related lipid transfer domain containing 7): Stard7<tm1a(EUCOMM)Wtsi>/Stard7<+> PMID:25980009

Further genes annotated to more specific terms (3):
Slc38a2 Scnn1g Cftr

Phenotype: abnormal respiratory epithelial transmembrane transport
any anomaly in the directed movement of a substance from one side of the respiratory epithelial cell membrane to the other
Identifier: MP:0014026
Parent terms: is a abnormal respiratory epithelium physiology
Child terms with annotated genes: abnormal respiratory epithelial chloride transmembrane transport (1); abnormal respiratory epithelial sodium ion transmembrane transport (2); abnormal pulmonary alveolar fluid clearance (1)
